Organism: Rattus norvegicus
Source: Gene Ontology annotations
Aspect: molecular function
Evidence codes: IBA biological aspect of ancestor; IDA direct assay; ISO sequence orthology; ISS sequence or structural similarity

Genes annotated directly (3):
- Aco1 (aconitase 1): enables, IBA; ISO
- Aco2 (aconitase 2): enables, IDA PMID:14674759
- Sdhb: enables, ISS; ISO

GO term: 3 iron, 4 sulfur cluster binding
Binding to a 3 iron, 4 sulfur (3Fe-4S) cluster; this cluster consists of three iron atoms, with the inorganic sulfur atoms found between the irons and acting as bridging ligands. It is essentially a 4Fe-4S cluster with one iron missing.
Identifier: GO:0051538
Synonyms: 3 Fe 4 S cluster binding; 3 iron, 4 sulphur cluster binding; 3Fe-4S cluster binding; iron-sulfur cluster 3Fe-4S binding; iron-sulphur cluster 3Fe-4S binding; triiron tetrasulfide cluster binding
Parent terms: is a iron-sulfur cluster binding
